WP170 Nuclear Receptors
Homo sapiens, miEAA, miRWalk Pathways mature

microRNAs (91):
- hsa-let-7a-5p
- hsa-let-7b-5p
- hsa-let-7d-5p
- hsa-miR-1-3p
- hsa-miR-101-3p
- hsa-miR-106b-5p
- hsa-miR-10a-5p
- hsa-miR-10b-5p
- hsa-miR-124-3p
- hsa-miR-125a-5p
- hsa-miR-125b-5p
- hsa-miR-126-3p
- hsa-miR-130a-3p
- hsa-miR-130b-3p
- hsa-miR-132-3p
- hsa-miR-133a-3p
- hsa-miR-137-3p
- hsa-miR-138-5p
- hsa-miR-141-3p
- hsa-miR-148a-3p
- hsa-miR-148b-3p
- hsa-miR-149-5p
- hsa-miR-155-5p
- hsa-miR-15b-5p
- hsa-miR-16-2-3p
- hsa-miR-16-5p
- hsa-miR-181a-5p
- hsa-miR-181b-5p
- hsa-miR-182-5p
- hsa-miR-185-5p
- hsa-miR-18a-5p
- hsa-miR-18b-5p
- hsa-miR-192-5p
- hsa-miR-193b-3p
- hsa-miR-196a-5p
- hsa-miR-197-3p
- hsa-miR-19a-3p
- hsa-miR-19b-3p
- hsa-miR-204-5p
- hsa-miR-206
- hsa-miR-20b-5p
- hsa-miR-21-5p
- hsa-miR-215-5p
- hsa-miR-217-5p
- hsa-miR-218-5p
- hsa-miR-22-3p
- hsa-miR-221-3p
- hsa-miR-222-3p
- hsa-miR-24-3p
- hsa-miR-26a-5p
- hsa-miR-26b-5p
- hsa-miR-27a-3p
- hsa-miR-27b-3p
- hsa-miR-29b-3p
- hsa-miR-302a-3p
- hsa-miR-302c-3p
- hsa-miR-302d-3p
- hsa-miR-30a-5p
- hsa-miR-30b-3p
- hsa-miR-30d-5p
- hsa-miR-32-5p
- hsa-miR-320c
- hsa-miR-330-3p
- hsa-miR-331-3p
- hsa-miR-335-5p
- hsa-miR-346
- hsa-miR-34a-5p
- hsa-miR-34b-5p
- hsa-miR-34c-5p
- hsa-miR-372-3p
- hsa-miR-375-3p
- hsa-miR-421
- hsa-miR-423-3p
- hsa-miR-449a
- hsa-miR-484
- hsa-miR-488-5p
- hsa-miR-519d-3p
- hsa-miR-590-3p
- hsa-miR-613
- hsa-miR-615-3p
- hsa-miR-629-5p
- hsa-miR-7-5p
- hsa-miR-744-5p
- hsa-miR-765
- hsa-miR-766-3p
- hsa-miR-877-5p
- hsa-miR-9-5p
- hsa-miR-92a-3p
- hsa-miR-93-5p
- hsa-miR-935
- hsa-miR-98-5p
